Gene set: Hypothyroidism
Species: Homo sapiens
Database: Harmonizome dataset DISEASES Text-mining Gene-Disease Association Evidence Scores 2025
Description: A deficiency of thyroid hormone. (Experimental Factor Ontology, EFO_0004705)
Set type: disease
Association: gene-disease associations from automated text-mining of biomedical literature
Measurement: association by text-mining

Genes (1369):
TG, TPO, TSHR, TRH, POMC, SERPINA7, INS, TSHB, PRL, SLC16A2, THRB, DIO2, IGF1, FOXE1, SLC5A5, DUOXA2, CRP, GPT, ALB, CD274, CTLA4, IYD, DUOX2, PAX8, THRA,
NKX2-1, SLC26A4, PTH, PDCD1, LEP, AVP, SHBG, SLCO1C1, IL6, TXNRD2, GLIS3, IGSF1, ACE, CKB, CKM, CKMT2, CKMT1B, SLC16A10, CD4, TNF, PXDNL, PXDN, APOB, GNRH1, TRHR,
ATP5PO, CD8A, GHRH, DIO3, IFNA1, PROP1, REN, DUOXA1, GH1, GCG, TTR, POU1F1, AMH, SST, ATP4A, AIRE, IFNG, ATP12A, IL1B, PIK3C2A, IGFBP3, GPT2, CRH, DUOX1, IL2,
F2, MYH14, ADIPOQ, IFNA2, HESX1, GNAS, PDCD1LG2, CSH1, GH2, CSH2, BRAF, RET, GHRL, NPPB, IFNA6, IFNA17, IFNA21, IFNA16, IFNA14, IFNA8, IFNA7, IFNA5, IFNA4, IFNA10, IFNA13,
SLC26A7, HMGCR, PTPN22, TNFRSF25, IL10, F3, NUDT10, DIO1, GHR, ACE2, LHX3, ESX1, KIT, MYH6, ESR1, CGA, TGFB1, NKX2-5, OXT, APOA1, LPL, IL17A, AKT1, IL1A, LHX4,
PCSK9, VWF, BDNF, APOE, PPARG, CYP3A4, MTOR, AFP, FOXP3, BGLAP, SECISBP2, LDLR, GAD2, CTNS, PDE8B, MC4R, MB, FLT1, KDR, SHOX, TGM2, THRSP, PIK3CA, TOR1A, CD80,
CD28, UCP1, NPY, EGFR, IL4, TNFRSF10A, MTHFR, AGT, EPO, SLC2A4, TP53, GPX3, LIPC, CXCL8, PTPRN, HLA-DRB1, PIK3CD, PIK3CG, INSR, CXCL10, HLA-DQA1, PIK3CB, PPARA, CST3, CD19,
ALK, CETP, SLC30A10, GPX2, NCAM1, NCOR1, GPX7, NPPA, GPX6, PDGFRA, DNAH8, GPX5, GPX8, ERBB2, CCL2, STAT3, STX16, ALMS1, KISS1, APOA5, PRTN3, LAG3, FSHR, CD86, HHEX,
LMF1, CEACAM5, APOC2, AGRP, DPP4, CYP19A1, SLC30A8, CYP7A1, PPARGC1A, HP, G6PD, TRHDE, CD34, CSF3, MPO, FGF21, SOX3, FGF8, FMR1, IGF2, LPA, ATP2A2, GAPDH, CTNNB1, GPIHBP1,
PON1, CREB1, CSF2, PPIG, KCNE2, IFNB1, FNDC5, FGF10, CD68, CD40, SHH, CASR, SERPINE1, GHSR, FGFR1, SELENOP, UBR1, BCL2, IGF1R, MME, BCHE, TBL1X, STAT1, LEPR, CTSH,
FSHB, FGF7, TANGO2, RETN, PRKACB, PCSK1, APP, ACTB, FGF4, PRKACG, PRKACA, MAOB, SYP, KLF9, EGF, SLCO1B1, SLC5A2, FGF18, RETNLB, FGF3, SREBF2, GLP1R, H6PD, IL2RA, NFKB1,
FLT3, HAVCR2, FGF5, FGF17, HLA-DQB1, TNFSF11, JAK2, JUN, HAMP, EDN1, FGF9, MAOA, TAC1, MAGEL2, FGF22, FGF16, NGF, NOS3, PDGFRB, FGF6, FGF20, GAST, ICAM1, FCRL3, IL13,
TNNI3, FGF2, NR5A1, MBIP, APOC3, GNRHR, MBP, TRIM21, PTPRC, FCGR3A, NR3C2, TNFRSF11B, B2M, PLG, CHGA, NR1H4, NTRK1, SERPINA1, GLIS1, CP, NRGN, F8, FCGR3B, FLT4, HCRT,
PGR, UCP3, TMPRSS2, OTX2, CXCL9, PTEN, MAF, IL18, UGT1A1, XPR1, MC2R, GHRHR, SLC2A2, UGT1A4, IL5, KCNQ1, IRS4, UGT1A7, CD5, KRT7, PRKAR1A, SGPL1, TTN, LDLRAP1, IL22,
ANGPTL3, UGT1A6, ACHE, CD52, UGT1A10, UGT1A8, AQP2, ESR2, KCNA3, KRAS, MED13, CASP3, SREBF1, HLA-B, HIF1A, SERPINC1, AR, CYP11A1, CFTR, SH2B3, CYP21A2, IDO1, PTHLH, HFE, LRP2,
CCND1, CAPZB, PROKR2, LRBA, TLR4, CYP2C9, AVPR2, KCNJ11, HNF1A, LHCGR, TBX19, SRC, SLCO1A2, SCARB1, TBX1, MEN1, PNPLA3, HLA-A, RFX6, CD40LG, CD1C, EDNRA, PIK3C3, ANGPTL8, RELN,
C3, PLAT, PNLIP, FN1, DCAF17, CD1A, CD27, ADA, MYOM2, CYP2D6, HBE1, ABCA3, VIP, SELENOS, MYH7B, LGI1, CALM3, SIRT1, STAT5B, ADRB2, TNFRSF8, PGF, KISS1R, NR1I2, FLYWCH2,
CALML4, CHD7, NRAS, FASLG, CALML3, IRS1, CD1E, FGF23, FOS, CALML6, TIGIT, KCNA5, SSB, CALML5, KCND2, CD276, CRYM, UCP2, GLI2, LIPE, PTGS2, MAPK3, NDN, CBS, ELN,
CD1B, F7, LCAT, ENO2, ABCG5, IL15, CNTNAP2, ABCC8, EIF2AK3, ICOS, NPAP1, CD38, TERT, ALPL, SNRPN, PYY, CYCS, PTPN11, PTCH1, CYBB, MKRN3, IL7, NR3C1, SLC2A1, GC,
SDC1, KCNH2, SOST, CYP17A1, PVALB, PRF1, CDKN2A, CYP1A2, BMP4, MYC, TAC3, PDE10A, PAH, TNFRSF9, CALB2, SFTPB, GZMB, ABCG8, NEUROD1, KNG1, HSD11B2, NAMPT, RBP4, NF1, VCAM1,
SPP1, ADAMTS13, MMP9, PCNA, NTRK2, SERPINA6, GATA6, TAAR1, CD1D, RARS1, CYP2C19, MYH7, IGFBP2, CARTPT, SIM1, TH, BACH2, GJB2, SLC35A2, ENO1, AHR, MLXIPL, ROS1, KRT20, SOX10,
KLK3, HDAC9, NEUROG3, JAK1, MGAM, BRCA1, NCOA1, MUSK, HTR1A, SI, HLA-DQA2, ADRB3, MAPT, GSK3B, UGT1A3, C6orf15, PECAM1, SCN5A, NUCB2, CCL3, GATA2, NLRP5, IFIH1, MUC1, UGT1A5,
MTR, GATA4, RYR2, UGT1A9, GATA3, CXCR3, LGALS3, TNFRSF4, XDH, SSTR2, NCOR2, CSF1R, PTF1A, SMAD9, MTTP, CCL5, IGFBP1, GJA1, ABCA1, HSD3B1, FOXA2, SLCO4A1, IL7R, TYK2, UGT2A2,
UGT2B28, SOX2, UGT2B11, CD36, SLC6A3, SFTPC, TNNT2, WSB1, GCK, DNAJC17, UGT2B7, SLC44A4, BAX, UGT2A3, UGT2B17, DICER1, GSR, FGF19, PPY, BTD, COMT, BRCA2, PTRH2, UGT2B10, ABCG2,
ASPG, ABL1, WFS1, UGT2B4, NLRP3, GFAP, MSH6, PMEL, CXCL11, UGT2B15, PAX9, DLK1, NR0B1, TPST2, ANO1, PDE4D, JAG1, DRD2, MOG, NCOA4, ACP5, NPC1L1, AMPH, STAT5A, GNAQ,
PAX6, NOX4, SSTR5, TXN, MCU, TYR, TNFSF13B, CYP27B1, ALPP, SCARB2, SMARCAL1, NR1I3, BCL6, RXRA, PPARD, FOXO1, SLC5A8, IHH, SLC6A4, SOX9, PDPN, PNPLA2, HSD11B1, HMOX1, SNRNP70,
TUBB1, TEK, HLA-C, TFRC, MAFA, RARA, SLC7A8, MMEL1, HNF4A, THBD, FGFR2, MECP2, MLH1, PDX1, C4A, FTO, CCK, STAR, RASD2, SELE, TM6SF2, GAD1, VAV3, MET, CCL4,
MSH2, PNMA2, RYR1, TGFA, PAPPA, IL17F, ADRB1, NOX5, SYT1, IER3IP1, NOX3, ACTA1, CDCA8, FGF13, FGFR3, WT1, HCN4, APOH, IDO2, GLI1, PRLR, TNFRSF18, PMS2, CYP2B6, APLN,
COL17A1, RXRG, LTF, TLR2, MMP2, CDX2, BCR, HGF, CDH1, POLE, FABP4, SNCA, CD79A, TNFRSF10B, ABCB1, EXOSC2, MC1R, HLA-DPB1, BIN1, BMP15, CYP27A1, CAMK4, SLCO2A1, KRT19, CCR7,
TPST1, CD163, PHOX2B, AXL, KMT2D, FOXI1, HTR2A, SLC26A2, FLNB, AGTR1, LMNA, MAP2K1, NFE2L2, JAK3, G6PC3, SAMHD1, MSTN, OXTR, KITLG, EGLN2, TRIM8, AHSG, HRAS, NOS1, RPS6KB1,
SRY, SLC10A1, HBB, BTLA, APOA2, NR1D1, GLIS2, HJV, S100B, NOX1, POLG, PTH1R, NEFL, TECTB, CD69, SOCS3, STAT4, DYRK1A, ZAP70, LPP, ACADM, ATP8B1, PDE5A, LPO, CACNA1C,
ITPK1, LCN2, ARRB1, MYOD1, HPRT1, HSPA5, PARP1, TIMP1, MCM8, KRT18, MLN, CRHR1, MYD88, BAZ1B, TLR9, SDHB, NR0B2, INHA, ANOS1, SNURF, DPYSL5, PAX2, ATM, IL9, DOCK8,
SLC5A3, HADHA, GPC3, GPBAR1, FGFR4, GDNF, ABCB11, KCND3, CYP2C8, CAPNS2, IL3, SLN, BCL2L1, MAG, SOD1, RNPC3, H3C12, MYOG, H3-3B, ANGPT2, MYH2, NTS, FBN1, CD2, CXCR4,
CHAT, KCNE1, MCM9, CPB2, HSPA4, CDK4, TMEM11, SELENOT, DKK1, RNASEH2A, ITGAM, PITX2, SCD, TGM1, SLC12A3, CD207, KRT5, H3C13, CPT2, SMAD4, DNAJC3, H3-4, COL1A2, FOXO3, GIP,
ATP2A1, LRTOMT, CYP11B1, LIPG, PCP2, GCM2, GOT2, ACAN, PGM1, IL1RN, MC3R, TRPV1, H3-5, ALPI, TUBB, ANGPTL4, GNAL, SEPSECS, IFNGR2, CR2, BBS10, CCR5, DST, G6PC2, NNT,
RBFOX3, NKX2-2, RNASEH2B, SLC66A1, PF4, OMA1, FOXL2, OR5T3, KCNE3, TBCE, PAX5, GPX4, CASP1, VIPAS39, GNA11, RUNX2, NCF1, FURIN, IAPP, CALR, LRP4, VLDLR, CLTA, BBS1, PMCH,
SELENON, PLPPR3, CYP3A5, ATXN2, COL1A1, SEPHS2, DCX, CDH17, TNFRSF1A, TLR3, TACR3, BTK, HSP90AA1, ABCB4, PITX1, FST, IRS2, GDF15, IL33, CAV1, DBH, LOX, CALB1, LOC102723407, SLC26A3,
MBOAT7, PDYN, IDH1, CXCL12, OLIG2, SMAD3, DMD, PRDM11, CDKN1B, CDKN1C, IFNAR2, FUT4, CYP1A1, GLB1, MTRR, FASN, SLC19A2, WNT4, HLA-G, PDE3A, CD7, BBS2, IFNAR1, TBX21, CCL11,
TFAM, RARG, NR1H3, RNASET2, ARRB2, BMP2, LTA, SELP, RNASEH2C, XBP1, KDM6A, IL16, OCA2, ITGB3, GRIN2B, TGFB2, PLIN1, MMUT, THPO, HMGB1, SERPINF2, ENG, GPER1, PYGM, DROSHA,
HTR2C, NPHS1, PKM, TNFRSF13B, NPVF, ALPG, KLRK1, ORM2, MAPK1, HBA2, RCAN1, TGFB3, SAMD9, HRH2, KCNQ4, CD44, TLR7, HSPB3, NCF2, SLC5A1, HNF1B, ISL1, PIK3R1, MMACHC, DDC,
GPD1, NT5E, KL, B3GAT1, KAT6B, TBP, SLCO2B1, CDKN1A, RTN1, DGCR8, ANPEP, RHOA, CA4, CD22, PMM2, MED12, HBA1, NETO1, DIAPH2, ACOX1, CYBA, ITLN1, NGFR, VEGFC, SH2B1,
DNMT1, HOXB3, NELFCD, DNTT, CD81, CPT1A, PRDM16, RHO, FANCA, COL18A1, DYNC1I2, SLC22A5, CLEC16A, CTSS, GSTM1, HMGCL, IL1R1, SELENOK, IFNW1, CEBPA, IKBKG, CSF1, PROK2, EP300, PRKCA,
TXNRD1, ITGAX, INSL3, LHB, KCNJ2, PRKCG, CNP, PLTP, ORM1, SEMA3A, CXCL13, GLI3, SERPINA12, ACLY, IL10RB, PSTK, FGD1, ZBTB20, RBM20, KEAP1, ENPP2, GRIN2A, CA2, CLU, ACADVL,
NOTCH1, ARG1, EXOSC8, HSP90AB1, SELL, SMAD2, NR4A2, SLC6A2, DPP10, C4B, MDM2, KLB, SERPING1, NTF3, RERE, CREBBP, MYH1, HDAC3, CTSK, KCNJ1, ADM, ENTPD2, PSEN1, IL12RB1, KCNJ10,
ATF6, BBS12, NFKBIA, STAT6, MMP1, NES, EXOSC10, CD99L2, RAD51B, SNAP25, EIF2AK2, DPP6, COQ2, KCNRG, CYP24A1, CYP2R1, CD99, ANGPT1, LAPTM4A, POTEF, CISH, EOMES, CD33, OPRM1, CYP11B2,
GINS2, HBD, EGR1, AFAP1L2, SDHC, CX3CL1, CD47, UBASH3A, CTAG1B, SMN1, PHTF1, LGALS9, CDK2, FAS, VEGFD, CD247, CD226, CD200, PLA2R1, CEL, SBDS, VKORC1, F9, NFIA, ADCY5,
CXCR5, ERBB3, POU5F1, PLP1, DMPK, UBE3A, SLC7A5, SOD2, TCN1, IL2RB, TFR2, CUBN, APOA4, MYBPC3, PVR, FOXG1, BMP8B, LIF, RARB, DGAT1, MLNR, NR2C2, SMARCA4, FANCC, NAPSA,
BACE1, ZFP57, ACR, GLUL, SSTR1, RAC2, TNFAIP3, PTPN1, VSIR, IL3RA, AGO2, ENTPD1, AKT2, OR6C6, BBS7, GATA1, CFH, MED1, PER2, GDF9, CSK, ITGA2B, NKX6-1, SAA1, CFB,
SCT, NR4A1, ACACA, HTR1B, COL2A1, CASP8, IRF1, FBL, NPPC, ZIC4, UROD, SFTPA1, PLAGL1, MBL2, GLA, IL6R, IRF4, CACNA1S, A2M, RTL1, CEACAM1, SELENOM, ARID1A, TTC7A, GRM5,
IL23R, EPAS1, SOS1, NTRK3, MYCN, CPE, HMGA2, SLC25A13, RCAN2, MEFV, EEFSEC, HEPH, MEF2C, HOXA10, HLA-DPA1, CLCN1, MPL, GAL, IDH2, FANCB, CLCN5, NOXO1, NIPA2, AMY1B, GCGR,
KAT2B, CXCL1, PDK4, FGR, LRP5, RTEL1, SLC26A5, IGFBP5, AADAT, CACNA1A, CCL17, NOMO1, CEP128, THY1, OTOF, ATP10A, EPCAM, IL11, SELENOF, TPCN1, SMN2, TGM4, PF4V1, EGLN1, NCOA2,
SLC29A3, DKK4, TCF7L2, ERVFRD-1, SLC1A2, CCDC6, CASP9, CS, CDH23, GPHRA, FCGRT, LCK, TPX2, ADCY3, VEGFB, MAPK8, CARD9, ERV3-1, MRAP2, IGFBP4, LRP8, MNX1, FOXN1, HOXA3, WRN,
SOX1, LAMP1, MSX1, ADAR, DHCR7, SLC1A3, SDHA, WWTR1, AIP, PCSK5, FANCG, MMP3, PSEN2, BMP7, CLOCK, PALB2, SLC2A3, TSC2, REL, CYP2E1, HLA-DRA, PTPN2, PPP1R3B, NCF4, TXNRD3,
ATP7B, RASGRP1, EGLN3, SLC12A5, SCLY, NRXN1, LRP1, CTSB, ITK, SFTPA2, POLR3A, MYO7A, NOMO3, EPHA5, MGMT, NOMO2, ETFDH, SLC17A4, IL17RA, BECN1, PAX4, RUNX1, STK11, TBX5, FOXF1,
NTN1, CNBP, SAA2, AIF1, INSM2, ABCG1, CIDEA, HSD3B2, SCN10A, DNMT3A, ZIC1, LGALS9C, ANXA5, TGFBR2, SP7, DSG1, CGAS, FGF1, CD70
